Organism: Homo sapiens
Source: Harmonizome dataset TargetScan Predicted Nonconserved microRNA Targets
Set type: microRNA
Association: target gene-microRNA associations predicted using nonconserved miRNA seed sequences
Measurement: association by computational motif search

Genes (541):
KANSL1L FBXO43 SLC11A2 UGT2B17 GJB7 UGT2B15 LILRA3 BBS7 ZNF92 BICD1 GSPT2 RAB11A STAM DNAJB4 RNF148 OCIAD2 PPP4R2 COPA KCNA7 STARD9 ZNF611 OPRK1 PDK1 GSTM2 LOC100506422
CD109 COL24A1 EFCAB7 DDIAS ZNF823 IL22 OLFML2A IGFL1 TCP1 CPNE4 POGLUT2 TMEM229A CYP1B1 ANGPTL5 FPR2 DOP1B AP4S1 NUDT2 GSTA1 MED28 LMBR1 PLEKHG1 WWP2 PF4V1 KIF2C
SLC12A1 TRIP11 HOXD10 ACAD11 CNOT11 RNF138 SLC71A1 PTPN12 PSPH CD55 ZNF26 WDR11 HPRT1 SLC25A38 DAB2 CCNL1 MSL2 PTPRM UGGT1 ZBED8L ZNF45 COPS5 RPP30 MED6 GPD2
MCOLN3 PDE3B MAT2B UBE2A GRPEL1 SFRP2 TTC17 ZNF789 C1D RAD54B PPP2R5C TRIM43B CEP120 PEX3 A1CF SPTLC2 SWI5 MTOR CASR SRP9 SLC41A2 TBC1D3B LPCAT2 TMPO ANXA7
CD164 ERAP1 SUZ12 TRIM43 ZNF75D NPAP1 DFFB RBM18 SLC19A2 ZBTB43 DNAAF4 UCHL5 PRPF4 HOXD1 DSCC1 RNF111 IL23A ZC3H8 SCML1 NAV2 KCNK2 RIOK2 NEUROG1 TEX36 GCA
KCMF1 BICC1 IMPA1 BNIP3 UHMK1 ITGAX TUT7 BTAF1 SVOPL IDI1 SOS2 TAF4B RERG PDE12 ZNF257 SLITRK2 ABCA8 SCAPER DSP KCNN3 CXCL5 SNAPC3 ZNF239 FNDC3B RPGR
MID2 AIPL1 CHD1 VCP FGF7 ZNF107 C1R ZBTB1 SLC35A1 ADAMTS6 PLA2G12B SLC27A6 ABHD3 TMEM106A STXBP5 LTBP1 UGP2 CLEC2B GTF2A2 SNRNP27 TJP2 PABPC5 FEZ2 CCSER1 GLMN
LYRM7 SAXO1 PCDHB11 NDN MRPS27 SPDL1 COPS4 MTCP1 SH3BGRL ZNF493 CYP19A1 DYNC1I1 DOCK9 ZNF708 ARHGAP18 WDR17 MARCKSL1 IFNA21 TMEM144 NFYA ASPH NUDT13 LUM CCNG2 BBS2
ITGB8 CEP95 ATOSA ZNF300 UBE2E1 MAPK9 PPP1R2 ESYT1 SKIL IFIT2 ANOS1 DARS2 THEMIS SKP1 ABCC4 RCBTB2 NFE2L2 MGST1 DMRT2 DELE1 GTF2H1 MRPL42 ORC3 FYB2 ZNF430
WDR77 TMEM69 ZMYM2 NFKBIA NAPB CYP26A1 YTHDF1 ACSL4 TMED2 MPC2 ITGB1BP1 RFWD3 SLC35B2 CNN3 NOL7 LARS1 FRAS1 DCUN1D2 TTC14 CCDC112 YTHDC2 BBS1 KCTD18 BCL10 ZC3H6
ING2 NR1I2 ARHGAP6 AASS PTGER3 GFPT1 FMNL2 RPIA ZNF197 VGLL1 PIF1 ZNRF2 SMTNL1 ZNF680 SESN1 ZNF229 ATP6V0A2 RAD9B GNA13 EXOC6 STRN IAPP HSD17B6 PRR23A LSM8
NRXN1 CCBE1 P2RY10 SLC38A1 ZKSCAN7 ADSS1 TCFL5 PTBP3 APLF GMNC C16orf46 ZNF143 LRP12 CCDC71L USP16 GRIA2 NUP107 GOLM1 NDUFB4 ABL1 ACYP1 GIT2 MYF5 TIMD4 POT1
TRMT11 SLC25A13 IFT56 FBXO32 AADAT TRIM64 EXOC7 GOLT1B CENPA STARD4 RUFY3 SEMA6D ADGRG7 KLHL13 INTS13 ZBTB40 COQ7 TRIM64B TUSC3 COL9A1 MBIP NUDT12 ZNF711 PSMB5 PECR
AGAP5 IFNA17 DMRT1 FZD7 CHCHD4 ENPP5 THYN1 LRRC3 TMEM181 NUP42 MLLT3 ANKRD7 SCUBE1 ALS2 RNF103 EXTL2 POF1B NOTCH2NLA GNG10 TRIM54 MICU3 DARS1 XPOT GID8 MYO6
SERPINB3 XRN2 TCEAL8 HNRNPU ITGA9 FGFBP3 DNAJC25-GNG10 PTGS2 ABRAXAS1 ADAMTSL3 HOXD11 ADAM28 FAM217B HSPA6 RFX4 LARP1B LAMTOR3 DDX60 UBE2J1 NBPF11 RIN2 ITPR1 USP48 SPAST CHP1
CRHBP LRAT PPP6C ATP10D PTPN14 NCSTN MAF POC1B RUNX2 PRR19 C9orf40 WDPCP GLIPR2 SEPTIN2 CHL1 ZNF800 OSBPL3 SPTLC1 GRPR MAP4K3 XBP1 CCDC158 YLPM1 NUP160 ZNF33B
SLC30A6 SNTB1 PDZRN3 PKN2 SAXO6 OAZ1 KREMEN1 FAM120A ZC3H4 FCRLA PLPBP RPEL1 MTCL1 ARL10 SPAG7 DIS3 MEIG1 VCF2 CYP4X1 KLHL21 AGAP7P SMAD1 EFR3A C5orf15 PROSER1
DPYSL2 GSTCD AGAP11 AHCTF1 WDR19 SP4 AGAP4 LOC100507462 IWS1 WASF1 SCO1 ADGRD1 MMUT IL10RB VPS4B CCDC178 AGAP9 PDS5A P2RY1 ANKRD22 SHPRH AGAP6 FAM218A SOX8 CASP2
WWP1 PNISR TENM4 GOT2 STAP1 ZC3HAV1L ANGPTL1 C2orf68 SPG21 HMG20A HMGCS1 ANKRD46 SEPTIN10 PRKACB MAGI3 GRM7 LYRM2 ZNF441 VPS13C SERPINB4 EXOC5 ARHGAP12 GOT1 TMEM209 CYLD
BTN3A1 SUSD1 SUMO1 TNFAIP8 GNS NRIP1 CERK MYLK4 TMEM216 ARL6IP6 SLC39A6 TASOR ENSA LCORL ARHGEF38 TANC1 PAK6-AS1 ABCC5 RCE1 IVNS1ABP FMR1 ATP13A4 TCP11L2 ZSCAN30 RPE
LMAN1 TICAM2 PAX3 VWC2 GPR4 ATP6V1A DTL CLDN16 PRUNE2 C5AR1 COCH PARG MAP7D3 MAEL CBLN2 TMEM192 APOF SNAPC1 STIL GPI TMED7-TICAM2 INTS6 USF3 SLC9A2 ERCC4
DOCK11 ZFAND1 USP9Y KMT5A CD47 EVI2A VPS37A MEF2A PIGX MSN LBR TAF12 PABIR1 GALNT7 MPV17L GALR1

Set: hsa-miR-548k
Link: http://www.targetscan.org/cgi-bin/targetscan/vert_70/targetscan.cgi?mirg=hsa-miR-548k
